Compounds and their targets, Probes & Drugs
Organism: Homo sapiens

PD135271: CTSK (covalent; biochemical pActivity 7.33)
PD138687: CTSK (covalent; biochemical pActivity 7.47); CTSS (covalent; biochemical pActivity 6.99); CTSL (covalent)
PD138696: CTSK (covalent; biochemical pActivity 7.55); CTSS (covalent; biochemical pActivity 7.64); CTSL (covalent)
PD138691: CTSK (covalent; biochemical pActivity 7.77); CTSS (covalent; biochemical pActivity 7.05); CTSL (covalent; biochemical pActivity 6.87)
PD140515: CTSK (covalent; biochemical pActivity 7.8); CTSL (covalent; biochemical pActivity 8.22); CTSB (covalent; biochemical pActivity 6.82)
PD138752: CTSK (covalent; biochemical pActivity 8.0); CTSL (covalent; biochemical pActivity 4.96)
ONO-5334: CTSK (inhibitor)
PD006032: CTSK (inhibitor; biochemical pActivity 7.58)
compound 23 [PMID: 35944849]: CTSK (inhibitor; biochemical pActivity 9.3)
PD004297: CTSK (inhibitor; covalent)
PD006857: CTSK (inhibitor; covalent)
PD007516: CTSK (inhibitor; covalent)
PD059653: CTSK (inhibitor; covalent)
PD135277: CTSK (inhibitor; covalent)
PD193832: CTSK (inhibitor; covalent)
PD194166: CTSK (inhibitor; covalent)
PD194270: CTSK (inhibitor; covalent)
PD194279: CTSK (inhibitor; covalent)
PD194714: CTSK (inhibitor; covalent)
PD194839: CTSK (inhibitor; covalent)
PD195145: CTSK (inhibitor; covalent)
PD195151: CTSK (inhibitor; covalent)
PD195282: CTSK (inhibitor; covalent)
PD195293: CTSK (inhibitor; covalent)
PD195080: CTSK (inhibitor; covalent; biochemical pActivity 7.57)
PD040373: CTSK (inhibitor; covalent; biochemical pActivity 7.58)
PD194431: CTSK (inhibitor; covalent; biochemical pActivity 7.77)
PD138750: CTSK (inhibitor; covalent; biochemical pActivity 7.8); CTSL (covalent; biochemical pActivity 5.0)
PD059421: CTSK (inhibitor; covalent; biochemical pActivity 9.15)
ASPERPHENAMATE: CTSL (biochemical pActivity 4.04)
PD218473: CTSL (biochemical pActivity 4.37); CTSV (biochemical pActivity 5.0)
SID 26681509: CTSL (biochemical pActivity 4.47)
S-benzyl phenylmethanesulfinothioate: CTSL (biochemical pActivity 4.5); RHODESAIN (biochemical pActivity 5.64); CTSB (biochemical pActivity 5.11)
PD083589: CTSL (biochemical pActivity 4.65); CTSB (biochemical pActivity 4.53); CTSS (biochemical pActivity 8.52)
PD187043: CTSL (biochemical pActivity 4.66); CTSS (biochemical pActivity 6.05); CTSK (biochemical pActivity 5.96)
PD081793: CTSL (biochemical pActivity 4.79); CTSS (biochemical pActivity 8.15); CTSB (biochemical pActivity 4.2)
PD138358: CTSL (biochemical pActivity 4.85); CTSS (biochemical pActivity 5.55); CTSK (biochemical pActivity 5.39)
PD183411: CTSL (biochemical pActivity 4.91)
SSAA09E3: CTSL (biochemical pActivity 5.01); ACE2 (biochemical pActivity 5.01)
PD080873: CTSL (biochemical pActivity 5.08); CTSB (biochemical pActivity 4.83); CTSS (biochemical pActivity 9.52)
